ventral apodeme anlage
Drosophila melanogaster, Alliance of Genome Resources curated wild-type expression

Anlage of the ventral apodeme of the late extended germ band embryo that will give rise to the ventral apodeme primordium.

Identifier: FBbt:00016009
Synonyms: A venApo
Parent terms: is a developing embryonic structure; is a anlage; is a ventral ectoderm derivative; part of late extended germ band embryo

Genes expressed here (5):
- fj (four-jointed): (embryonic stage 12, RNA in situ); (embryonic stage 11, RNA in situ)
- CG10591 (uncharacterized protein): (embryonic stage 11, RNA in situ); (embryonic stage 12, RNA in situ)
- apolpp (apolipophorin): (embryonic stage 14, immunohistochemistry) PMID:8702812
- Tsp (Thrombospondin): (embryonic stage 11, RNA in situ); (embryonic stage 12, RNA in situ)
- fd96Cb (forkhead domain 96Cb): (embryonic stage 11, RNA in situ); (embryonic stage 12, RNA in situ)
